GO term: interstitial matrix
Species: Macaca mulatta
Database: Gene Ontology annotations
Description: A type of extracellular matrix found in interstitial connective tissue, characterized by the presence of fibronectins, proteoglycans, and types I, III, V, VI, VII and XII collagens.
Identifier: GO:0005614
Parent terms: is a extracellular matrix
Child terms with annotated genes: gel phase of interstitial matrix (25); solid phase of interstitial matrix (133)
Aspect: cellular component
Evidence codes: IBA biological aspect of ancestor; IEA electronic annotation

Genes annotated directly (3):
- COL14A1 (collagen type XIV alpha 1 chain): is active in, IBA
- KAZALD1 (Kazal type serine peptidase inhibitor domain 1): is active in, IBA | located in, IEA
- VIT (vitrin): is active in, IBA | located in, IEA

Genes annotated directly: located in, IEA (7):
- ADAMTSL4 (ADAMTS like 4)
- CCDC80 (coiled-coil domain containing 80)
- EGFLAM (EGF like, fibronectin type III and laminin G domains)
- SMOC1 (SPARC related modular calcium binding 1)
- SVEP1 (sushi, von Willebrand factor type A, EGF and pentraxin domain containing 1)
- TNC (tenascin C)
- TNXB (tenascin XB)

Further genes annotated to more specific terms (150):
ACAN, AEBP1, ANOS1, ASPN, BCAN, BGN, BMPER, CCN1, CCN2, CCN3, CCN4, CCN5, CCN6, CFL1, CHADL, CILP, CILP2, COCH, COL10A1, COL11A1, COL12A1, COL16A1, COL1A1, COL1A2, COL20A1,
COL21A1, COL22A1, COL24A1, COL27A1, COL2A1, COL3A1, COL5A1, COL5A2, COL5A3, COL6A1, COL6A2, COL8A1, COL9A1, COL9A2, COL9A3, COMP, CRELD1, CRIM1, DCN, DMP1, ECM1, ECM2, EDIL3, EFEMP1, EFEMP2,
ELN, EMILIN1, EMILIN2, EMILIN3, EPYC, FBLN1, FBLN2, FBLN5, FBN1, FBN2, FBN3, FGL2, GAS6, HAPLN1, HAPLN2, HAPLN3, HAPLN4, HMCN1, HMCN2, HSPG2, IGFBP6, IGFBP7, IGFBPL1, IMPG1, IMPG2,
LGI1, LGI2, LGI3, LGI4, LOX, LOXL1, LOXL2, LOXL3, LOXL4, LTBP1, LTBP2, LTBP3, LTBP4, LUM, MATN1, MATN2, MATN3, MATN4, MFAP1, MFAP2, MFAP4, MFAP5, MMRN1, MMRN2, NCAN,
NYX, OGN, OIT3, OMD, OPTC, OTOG, PCOLCE, PCOLCE2, PODN, POSTN, PXDN, RSPO1, RSPO2, RSPO3, RSPO4, SERINC2, SLIT1, SLIT2, SLIT3, SMOC2, SNED1, SPOCK1, SPOCK2, SPOCK3, SPON1,
SRPX, TBCEL, TECTB, TGFBI, THBS1, THBS2, THBS3, THBS4, THSD4, TINAG, TINAGL1, TMEM87B, TNN, TNR, TSKU, TSPEAR, VCAN, VWA1, VWA2, VWA5A, VWA7, VWCE, VWF, ZP1, ZP4
